# regulation of translational initiation by eIF2 alpha dephosphorylation (GO:0036496)

Organism: Mus musculus
Source: miEAA, GO Annotations indirect mature

microRNAs (1):
- mmu-miR-124-3p
